Organism: Homo sapiens
Source: Enrichr library Virus-Host PPI P-HIPSTer 2020
Set type: human proteins that interact, or are predicted to interact, with a virus or viral protein
Resource: http://phipster.org/

Genes (55):
- AP2A1 (adaptor related protein complex 2 subunit alpha 1)
- APP (amyloid beta precursor protein)
- ARHGEF4 (Rho guanine nucleotide exchange factor 4)
- ATM (ATM serine/threonine kinase)
- B2M (beta-2-microglobulin)
- BRCA1 (BRCA1 DNA repair associated)
- CD8A (CD8 subunit alpha)
- CDK2 (cyclin dependent kinase 2)
- CSNK2A1 (casein kinase 2 alpha 1)
- CTNNB1 (catenin beta 1)
- EGFR (epidermal growth factor receptor)
- ENO1 (enolase 1)
- EP300 (EP300 lysine acetyltransferase)
- ERBB2 (erb-b2 receptor tyrosine kinase 2)
- ERBB3 (erb-b2 receptor tyrosine kinase 3)
- EZR (ezrin)
- FN1 (fibronectin 1)
- GRB2 (growth factor receptor bound protein 2)
- GRK2 (G protein-coupled receptor kinase 2)
- HLA-A (major histocompatibility complex, class I, A)
- HSPA5 (heat shock protein family A (Hsp70) member 5)
- ITGA4 (integrin subunit alpha 4)
- KIR3DS1 (killer cell immunoglobulin like receptor, three Ig domains and short cytoplasmic tail 1)
- LGALS1 (galectin 1)
- LILRB1 (leukocyte immunoglobulin like receptor B1)
- LILRB2 (leukocyte immunoglobulin like receptor B2)
- MSN (moesin)
- NFKB1 (nuclear factor kappa B subunit 1)
- NPM1 (nucleophosmin 1)
- PIK3R1 (phosphoinositide-3-kinase regulatory subunit 1)
- PSMB6 (proteasome 20S subunit beta 6)
- PSMB9 (proteasome 20S subunit beta 9)
- RELA (RELA proto-oncogene, NF-kB subunit)
- SFN (stratifin)
- SQSTM1 (sequestosome 1)
- SRC (SRC proto-oncogene, non-receptor tyrosine kinase)
- STAT1 (signal transducer and activator of transcription 1)
- STAT3 (signal transducer and activator of transcription 3)
- SUMO1 (small ubiquitin like modifier 1)
- SUMO2 (small ubiquitin like modifier 2)
- TARS1 (threonyl-tRNA synthetase 1)
- TERF1 (telomeric repeat binding factor 1)
- TERF2 (telomeric repeat binding factor 2)
- THBS1 (thrombospondin 1)
- TRIB3 (tribbles pseudokinase 3)
- TRIM21 (tripartite motif containing 21)
- UBC (ubiquitin C)
- UBD (ubiquitin like modifier D)
- VCAM1 (vascular cell adhesion molecule 1)
- YWHAB (tyrosine 3-monooxygenase/tryptophan 5-monooxygenase activation protein beta)
- YWHAE (tyrosine 3-monooxygenase/tryptophan 5-monooxygenase activation protein epsilon)
- YWHAG (tyrosine 3-monooxygenase/tryptophan 5-monooxygenase activation protein gamma)
- YWHAH (tyrosine 3-monooxygenase/tryptophan 5-monooxygenase activation protein eta)
- YWHAQ (tyrosine 3-monooxygenase/tryptophan 5-monooxygenase activation protein theta)
- YWHAZ (tyrosine 3-monooxygenase/tryptophan 5-monooxygenase activation protein zeta)

Gene set: Norovirus Hu/GII-4/CGMH06/2006/TW major viral capsid protein
